Set: endonuclease activity
Species: Homo sapiens
Database: Harmonizome dataset GO Molecular Function Annotations 2023
Description: Catalysis of the hydrolysis of ester linkages within nucleic acids by creating internal breaks. (Gene Ontology, GO_0004519)
Link: http://amigo.geneontology.org/amigo/term/GO:0004519
Set type: molecular function
Association: gene-molecular function associations from curated gene annotations
Measurement: association by literature curation

Genes (59):
- PMS2 (PMS1 homolog 2, mismatch repair system component)
- NYNRIN (NYN domain and retroviral integrase containing)
- PIWIL4 (piwi like RNA-mediated gene silencing 4)
- MBLAC1 (metallo-beta-lactamase domain containing 1)
- TSNAX (translin associated factor X)
- RCL1 (RNA terminal phosphate cyclase like 1)
- SLFN13 (schlafen family member 13)
- OGG1 (8-oxoguanine DNA glycosylase)
- ENDOU (endonuclease, poly(U) specific)
- ELAC2 (elaC ribonuclease Z 2)
- ZC3H12C (zinc finger CCCH-type containing 12C)
- ZRANB3 (zinc finger RANBP2-type containing 3)
- N4BP2 (NEDD4 binding protein 2)
- DCLRE1C (DNA cross-link repair 1C)
- ERCC5 (ERCC excision repair 5, endonuclease)
- FEN1 (flap structure-specific endonuclease 1)
- SLFN14 (schlafen family member 14)
- PNKP (polynucleotide kinase 3'-phosphatase)
- NOB1 (NIN1 (RPN12) binding protein 1 homolog)
- PIWIL3 (piwi like RNA-mediated gene silencing 3)
- AGO3 (argonaute RISC catalytic component 3)
- ZC3H12A (zinc finger CCCH-type containing 12A)
- INTS11 (integrator complex subunit 11)
- MBD4 (methyl-CpG binding domain 4, DNA glycosylase)
- AGO2 (argonaute RISC catalytic component 2)
- DIS3 (DIS3 exosome endoribonuclease and 3'-5' exoribonuclease)
- ERN2 (endoplasmic reticulum to nucleus signaling 2)
- ANKZF1 (ankyrin repeat and zinc finger peptidyl tRNA hydrolase 1)
- SND1 (staphylococcal nuclease and tudor domain containing 1)
- RAG1 (recombination activating 1)
- RPS3 (ribosomal protein S3)
- MUS81 (MUS81 structure-specific endonuclease subunit)
- DICER1 (dicer 1, ribonuclease III)
- LACTB2 (lactamase beta 2)
- APLF (aprataxin and PNKP like factor)
- ANKLE1 (ankyrin repeat and LEM domain containing 1)
- MRE11 (MRE11 double strand break repair nuclease)
- AGO1 (argonaute RISC component 1)
- ERN1 (endoplasmic reticulum to nucleus signaling 1)
- APEX1 (apurinic/apyrimidinic endodeoxyribonuclease 1)
- KHNYN (KH and NYN domain containing)
- ERCC4 (ERCC excision repair 4, endonuclease catalytic subunit)
- RNASEL (ribonuclease L)
- YBEY (ybeY metalloendoribonuclease)
- ZC3H12D (zinc finger CCCH-type containing 12D)
- RNASEK (ribonuclease K)
- EXOG (exo/endonuclease G)
- ENDOG (endonuclease G)
- RNASET2 (ribonuclease T2)
- ANG (angiogenin)
- SMG6 (SMG6 nonsense mediated mRNA decay factor)
- PIWIL2 (piwi like RNA-mediated gene silencing 2)
- SETMAR (SET and mariner transposase domain methyltransferase)
- NTHL1 (nth like DNA glycosylase 1)
- REXO4 (RNA exonuclease 4)
- PIWIL1 (piwi like RNA-mediated gene silencing 1)
- CPSF3 (cleavage and polyadenylation specific factor 3)
- ZC3H12B (zinc finger CCCH-type containing 12B)
- AGO4 (argonaute RISC component 4)
